# heterocycle metabolic process (GO:0046483)

Organism: Homo sapiens
Source: miEAA, GO Annotations indirect mature

microRNAs (52):
- hsa-let-7b-5p
- hsa-miR-10b-3p
- hsa-miR-1270
- hsa-miR-1292-3p
- hsa-miR-132-3p
- hsa-miR-145-5p
- hsa-miR-196a-3p
- hsa-miR-221-5p
- hsa-miR-25-3p
- hsa-miR-26b-5p
- hsa-miR-27b-3p
- hsa-miR-29a-3p
- hsa-miR-3128
- hsa-miR-3157-3p
- hsa-miR-3180-5p
- hsa-miR-32-5p
- hsa-miR-335-5p
- hsa-miR-363-3p
- hsa-miR-367-3p
- hsa-miR-3689d
- hsa-miR-3912-5p
- hsa-miR-4252
- hsa-miR-4325
- hsa-miR-4537
- hsa-miR-455-3p
- hsa-miR-4683
- hsa-miR-4793-3p
- hsa-miR-488-3p
- hsa-miR-488-5p
- hsa-miR-508-5p
- hsa-miR-5186
- hsa-miR-5195-3p
- hsa-miR-6134
- hsa-miR-620
- hsa-miR-6499-3p
- hsa-miR-6512-3p
- hsa-miR-6516-5p
- hsa-miR-665
- hsa-miR-6720-5p
- hsa-miR-6780b-3p
- hsa-miR-6849-3p
- hsa-miR-6851-5p
- hsa-miR-6880-5p
- hsa-miR-6886-3p
- hsa-miR-766-3p
- hsa-miR-767-5p
- hsa-miR-7703
- hsa-miR-8073
- hsa-miR-874-3p
- hsa-miR-92a-3p
- hsa-miR-92b-3p
- hsa-miR-938
